Small cell lung carcinoma cluster 4 antigen (CD24)
Therapeutic Target Database, literature-reported target

Gene: CD24
Synonyms: Signal transducer CD24; CD24A
Function: Signaling could be triggered by the binding of a lectin-like ligand to the CD24 carbohydrates, and transduced by the release of second messengers derived from the GPI-anchor. Modulates B-cell activation responses. Promotes AG-dependent proliferation of B-cells, and prevents their terminal differentiation into antibody-forming cells. In association with SIGLEC10 may be involved in the selective suppression of the immune response to danger-associated molecular patterns (DAMPs) such as HMGB1, HSP70 and HSP90. Plays a role in the control of autoimmunity. May have a pivotal role in cell differentiation of different cell types.

Drugs by highest clinical status
Investigative: BsAb cG7-MICA
